Organism: Homo sapiens
Source: Enrichr library Elsevier Pathway Collection
Set type: genes taking part in a curated pathway
Resource: http://www.transgene.ru/disease-pathways/

Genes (19):
- BAX (BCL2 associated X, apoptosis regulator)
- BBC3 (BCL2 binding component 3)
- BCL2 (BCL2 apoptosis regulator)
- CASP2 (caspase 2)
- CASP3 (caspase 3)
- CD4 (CD4 molecule)
- CD8A (CD8 subunit alpha)
- CYCS (cytochrome c, somatic)
- DAXX (death domain associated protein)
- ENO1 (enolase 1)
- FAS (Fas cell surface death receptor)
- FASLG (Fas ligand)
- IFNG (interferon gamma)
- IL1B (interleukin 1 beta)
- MAP2K7 (mitogen-activated protein kinase kinase 7)
- MAP3K5 (mitogen-activated protein kinase kinase kinase 5)
- RIPK1 (receptor interacting serine/threonine kinase 1)
- TNF (tumor necrosis factor)
- TP53 (tumor protein p53)

Gene list: Apoptosis of Thyroid Cell in Hashimoto's Thyroiditis
